Organism: Homo sapiens
Source: Enrichr library Rummagene signatures
Set type: gene sets mined from supplementary tables of open-access papers
Resource: https://rummagene.com/

Labelled up (760):
AAAS, AAGAB, ABCC5, ABHD10, ABHD14B, ABTB1, ACP1, ACYP1, ADAM19, ADK, ADM, ADNP, ADPGK, AGPAT2, AKAP12, AKTIP, ALAS1, ALG3, ALKBH6, ALKBH7, ANAPC5, ANKRD1, ANKRD54, ANXA4, APOO,
APPL2, ARF4, ARFGAP3, ARFRP1, ARHGEF16, ARID5A, ARID5B, ARL1, ARL13A, ARL8A, ARMCX6, ARRB2, ASF1B, ASNS, ATF3, ATF6B, ATP13A1, ATP5MK, ATP6V1E1, AZI2, B3GNT7, BAK1, BCKDK, BCL7A, BECN1,
BET1L, BFAR, BLK, BMP2K, BOLA3, BRD8, BRD9, BRI3BP, BZW2, CA11, CADM4, CALU, CAMK2N2, CAMKMT, CARMIL1, CBFB, CBS, CCDC152, CCDC25, CCDC34, CCDC43, CCNE2, CCNG1, CCS, CD9,
CDC50A, CDCA3, CDCA8, CDH2, CDK11A, CDK11B, CDK5RAP3, CDK7, CDKN1B, CDKN3, CDR2, CELF5, CENPF, CENPK, CEP76, CEP85, CETN2, CFAP298, CFAP70, CGAS, CHAF1B, CHD2, CHIC2, CIBAR2, CITED4,
CKAP2, CLK3, CLNS1A, CLPB, CMIP, CMTM1, CNOT9, CNTROB, COG4, COG6, COG8, COLEC12, COMMD6, COPB2, COPRS, COPS6, COPS8, COPZ1, CORO6, COX17, COX6A1, COX7A2, COX7A2P2, CPNE7, CRABP2,
CRYBA1, CSNK2A1, CSNK2A2, CSNK2A3, CSTF2, CT45A1, CT45A10, CT45A2, CT45A3, CT45A5, CT45A6, CT45A7, CT45A8, CT45A9, CTDNEP1, CTNNAL1, CTSL, CTSV, CTU1, CWC15, CXCL1, CXCL14, CXCL2, CXCL3, CXXC1,
CYFIP1, CYP2R1, CYTH3, CZIB, DARS1, DBNDD2, DDB1, DDT, DDTL, DDX11, DDX11L8, DDX12P, DDX21, DDX27, DECR1, DGUOK, DHX16, DHX33, DIO1, DMAP1, DMKN, DNAJB1, DNAJC2, DNLZ, DNMT3A,
DPM2, DPP3, DPY30, DRC3, DUSP3, DUSP5, DYNLT1, E2F1, EBAG9, EBNA1BP2, ECI2, EEF1A2, EFEMP2, EFNA2, EFNA5, EIF1, EIF1B, EIF3D, EIF3L, EIF4EBP3, EIPR1, ELL2, ELOF1, ELOVL2, EMC7,
ENOPH1, ENTPD6, ERGIC2, ERI3, ETFA, ETV3, EXOSC5, EXOSC9, FADS3, FAM120C, FAM13A, FAM216A, FAM234A, FAR2, FASN, FASTK, FBL, FBRSL1, FBXO46, FBXO7, FBXW7, FCGR2A, FGF11, FGGY, FHL1,
FIP1L1, FKBP11, FKBP6, FMNL2, FN1, FOXL2, FOXRED1, FST, FZD5, G6PC3, GABARAPL1, GABARAPL3, GAD1, GADD45A, GDI2, GFM2, GGCT, GLA, GLRX2, GLRX5, GMEB2, GNG10, GNL3, GNPAT, GPR108,
GPR39, GPR85, GPS1, GRAP, GRAPL, GRB10, GSTM2, GTF2F2, GTF2IRD1, GTF3C3, GTF3C6, H2AJ, H2BC18, HAUS8, HAVCR1, HDDC2, HDDC3, HIGD2A, HIGD2B, HIKESHI, HMGA1, HMGB3, HMOX1, HNRNPA0, HNRNPH1,
HNRNPR, HOXA11, HOXB4, HOXB8, HPF1, HSD17B12, HSD17B4, HSPE1, HTATIP2, HTATSF1, IARS1, IFRD2, IFT43, IFT52, IFTAP, IGFBP2, IGFBP3, IGFBP6, IGSF23, IL31RA, ILKAP, IMP3, IMPA2, INAFM1, IRF9,
ISCU, ITGB7, ITPRID1, JAK1, JAZF1, JCAD, JTB, KATNA1, KCNJ13, KDELR3, KDM5D, KIAA0408, KIF20A, KIF22, KLF10, KLF15, KNSTRN, KPNA2, KRT8, KRT86, LAMTOR4, LARP1B, LBR, LEKR1, LIG3,
LIMA1, LMTK3, LNX1, LRR1, LRRC34, LRRC42, LRRC45, LRRC8D, LRRTM2, LSM1, LSM12, LSM14A, LTA4H, LTV1, LUC7L, LYPD4, LYPLA1, MACROD1, MAD2L1BP, MAGEA1, MAGEA10, MAGEA11, MAGEA12, MAGEA2, MAGEA2B,
MAGEA3, MAGEA4, MAGEA6, MAGEA8, MAGEA9, MAGEA9B, MAGEB1, MAGEB2, MAGEB4, MANBAL, MAP2K3, MAPK1, MAPK12, MAPRE1, MARK2, MATK, MCEE, MCM3, MCMBP, MCUB, MDC1, MDH2, MED10, MED22, MED25,
METTL27, MFAP1, MFAP2, MFF, MICOS10-NBL1, MIEF1, MIER2, MITD1, MIX23, MLLT3, MMADHC, MPHOSPH10, MPHOSPH6, MPST, MRPL11, MRPL16, MRPL17, MRPL18, MRPL33, MRPL37, MRPL4, MRPL40, MRPL53, MRPL58, MRPS17,
MRPS18A, MRPS2, MRPS35, MRRF, MSX1, MT1X, MT2A, MTFP1, MTFR1, MTLN, MUTYH, NAAA, NAE1, NAF1, NALF1, NBL1, NCK2, NDRG1, NDUFA1, NDUFA7, NDUFAB1, NDUFB1, NDUFB9, NDUFC1, NELFA,
NELFB, NEURL3, NEUROD2, NFS1, NFU1, NIPSNAP2, NIT2, NLRP2, NLRP7, NME1, NOAZFP, NOLC1, NOP10, NOP58, NPAS2, NPDC1, NPW, NR0B1, NRAS, NRP1, NSDHL, NSMCE3, NTN4, NUCB2, NUP93,
NUTM2A, NUTM2B, NUTM2D, NUTM2E, NUTM2F, NUTM2G, NXT1, NYAP2, OAS2, OSGIN1, OTUD5, OXLD1, PACRGL, PAFAH1B2, PAM16, PARK7, PARP3, PCDHA3, PCDHA5, PCID2, PCNA, PDCD2L, PELO, PFN2, PHACTR3,
PHF5A, PHGDH, PHLDB3, PHTF1, PICALM, PIGO, PIH1D2, PIMREG, PIR, PITX1, PKIB, PKP4, PMP22, PNP, POGK, POLR1B, POLR1C, POLR2J, POLR2J2, POLR2J3, POLR2K, POLR3E, POLR3G, PPAN, PPAN-P2RY11,
PPIL3, PPME1, PPP1CC, PPP1R13L, PPP2CB, PPP2R2A, PPP2R3C, PPT1, PPT2, PRAF2, PRCP, PRIMPOL, PRKRIP1, PRPF19, PRPF40A, PRXL2C, PSAT1, PSMB9, PSMD1, PSME1, PSMF1, PSPC1, PTCD1, PTGES2, PTHLH,
PTRH1, PTS, PTTG1, PTTG2, PTTG3P, PWP2, PWWP2B, R3HCC1L, RAB12, RAB26, RAB40C, RAD52, RALA, RAN, RAP1B, RAP1BL, RARG, RARS1, RASL10A, RBL2, RBM17, RBM4B, RBX1, RCC1, RCCD1,
REEP2, RHBDF1, RHOG, RIN2, RIOK1, RNASEK, RNF114, RNF214, RNF215, RNF34, RNF44, RNPEPL1, RNPS1, RPIA, RPL17, RPL36A, RPL36AL, RPN2, RPP21, RPP25L, RPP40, RPRML, RPS13, RPS27L, RPS6KB2,
RPUSD3, RRAD, RRAGA, RRM1, RSPRY1, RUFY3, RUMY1, RUMY2, RUMY3, RUMY4, S100A10, S1PR2, SAAL1, SAMD7, SARS2, SCMH1, SCRN2, SDCBP, SDF2L1, SDHD, SEC11C, SEC14L1, SEC61G, SEL1L3, SEPHS2,
SERPING1, SET, SETSIP, SF3A2, SF3B4, SFSWAP, SFT2D1, SGCE, SIGLEC14, SIGLEC5, SIGMAR1, SIL1, SIRT2, SIRT6, SLBP, SLC1A6, SLC25A5, SLC29A1, SLC35C1, SLC35F1, SLC71A2, SLFNL1, SLITRK2, SMARCC1, SMCO4,
SMIM19, SMN1, SMN2, SMURF2, SNAPC2, SNRPA1, SNRPD1, SNRPE, SNX24, SNX5, SOX13, SPA17, SPAG5, SPDL1, SPPL2B, SPRED2, SPSB1, SQLE, SRGAP1, SRM, SSBP4, SSR4, SSRP1, ST7L, STING1,
STOML2, STRADA, STX1A, SYF2, SYNGR3, TACO1, TAF13, TAF1D, TAP2, TAX1BP1, TBL3, TCERG1, TCFL5, TCIRG1, TEAD4, TFAP4, TGFBR2, THAP12, THOC3, THOC7, THRAP3, TIMM13, TIMM17A, TIMM21, TIMM9,
TLE1, TM4SF19, TMED5, TMEM120A, TMEM123, TMEM141, TMEM14B, TMEM14C, TMEM14DP, TMEM14EP, TMEM253, TMEM256, TMEM50A, TMEM51, TMEM59, TNFSF12, TNFSF12-TNFSF13, TNNI3, TNXA, TNXB, TOMM6, TOR3A, TOX2, TRA2A, TRA2B,
TRAF2, TRAPPC5, TRMT6, TSC22D2, TSC22D3, TSG101, TSPAN17, TSR2, TSTD1, TTC7B, TTLL12, TUBB4A, UAP1, UBA2, UBA3, UBE2D1, UBE2N, UBE2NL, UBE2V2, UCHL3, UCP2, UGCG, UIMC1, UNC50, UNG,
UPF3B, UQCR10, UQCR11, UQCRFS1, UQCRFS1P1, USO1, UTP14A, UTP14C, UTP6, UXT, VAX1, VBP1, VEGFB, VPS29, VPS37A, VPS72, WDR18, WDR3, WRAP73, WWP1, YBEY, ZBP1, ZC3H15, ZCCHC9, ZDHHC12,
ZFP36, ZFP91, ZMYND11, ZNF207, ZNF277, ZNF607, ZNF670, ZNF830, ZNRD2, ZWINT

Set: PMC4909989-ncomms11840-s2.xlsx-up-regulate-The YAP TEAD4-FL YAP TEAD4-S And YAP RBM4 Regulated Genes
Study: PMC4909989
